# ZBED9 (SCAN domain containing 3)

Organism: Homo sapiens
Source: ChEA3 tissue library, ovary
Content: genes co-expressed with the factor in samples of this tissue

Co-expressed genes (300):
HES7, FCGR2A, NOP56, MAPK9, CTC1, C19orf48P, CDC5L, HNRNPA1L3, ADCY9, TAF1D, RP11-475C16.1, ZNF75A, CCAR1, STAB1, AC016739.2, WDR74, CYBC1, CST3, CSKMT, ATP2A3, RNPEPL1, TYMP, DPP9, S1PR3, CSF1R,
TMC5, APOE, LRP1, ITGAL, MTRNR2L3, SBF1, ARHGEF10L, CORO1A, FAM180B, C1QC, ITGB2, D2HGDH, UBAP2L, SLCO2B1, IKZF1, IGHV1-46, DGKA, TMEM127, MYO1G, ADAMTS2, VEGFB, MAST3, LRP5, FCGRT, SHANK3,
SRCAP, ARHGAP45, PLXND1, APLNR, PLXNB2, TBC1D22A, NLRC5, MEF2D, DACT3, SEPTIN1, STAT5A, CLDN5, SPON2, IGHG3, LEMD2, CYP27A1, PTPRCAP, SASH3, HYAL2, NCKAP1L, DBP, MAU2, IGHG2, IGKV1-39, H2BP1,
GRAP, PSD4, PTK2B, IL21R, GUK1, GAA, LZTR1, ITGB7, KLHL6, MEGF6, SIGLEC1, RP5-877J2.1, JAK3, TMEM107, HINT3, CD79A, PRMT2IP, RAPGEF1, TYROBP, IGLL5, AC027682.1, RBM14-RBM4, ACP5, MZB1, PARP10,
SETD1B, MYO9B, CD4, FKBP8, TECPR1, ADCY7, RP11-1109M24.13, RP11-974F13.5, PIGL, TMEM176B, TMEM204, RXRA, CD93, RPL7P1, MXD4, WDFY4, GRK2, ABTB1, HBA1, TENT5C, TNFRSF14, CXXC1, SGSH, PEPD, NLRC3,
DOCK8, TRAPPC9, LRRC25, LTBP3, FBN3, MAPK10, ADGRA2, IRF8, CSK, PCNX3, TOM1, FBLN2, HDAC5, GMIP, ZAP70, NOTCH1, KMT2B, MRNIP, KDM4B, SDF2L1, CPNE5, NRROS, IGHG1, CD48, TMC8,
EXOC3L4, ANAPC2, MED16, KANSL1, NOTCH4, TRABD, AC016708.2, SKI, RAB11B, CCL21, SETD1A, SIPA1, AKNA, CCDC88C, SLC15A3, FTH1P2, GGA2, GIGYF1, BGN, CTBP1, HAGH, PSMB10, GAK, FAM20C, GTPBP1,
SH2D3C, KLF13, KDM2B, OBSCN, CD37, ARHGAP30, ELN, STK11, A1BG, AARS2, ZDHHC8, RHOH, PIK3CD, CDHR5, ORMDL3, AHDC1, CD68, VPS51, LRRC32, IGLV3-21, TNFSF12, TKFC, IGKV1-12, SLC38A10, H4C2,
FOXK1, TAPBPL, CAMKK2, COPE, MN1, PRKD2, MAN2B2, APOA2, PGPEP1, VWF, IGKV3D-15, CTXN1, AC007192.4, MMP9, FBXL14, ZNF638, GGT5, CSNK1G2P1, RP1-283E3.4, PLVAP, PLXNB1, RASAL3, EMILIN1, EHMT1, MRRF,
RAD9A, GIMAP1, OR2I1, FURIN, RP13-1032I1.10, CROCCP2, MAN2B1, TIFAB, SERPINF2, CIITA, RPL14P1, ATP13A2, ACTG2, PECAM1, MLLT6, MAP2K7, CYP2E1, ZBTB45, IGHV4-59, SIAE, KMT2D, SNHG32, MEF2C, WDR13, TMEM140,
PGAP6, CAMTA2, NHSL2, TYK2, LIMD1, AHSG, ALDH4A1, CD27, WDR90, UBA7, PDLIM2, CTC-281F24.3, MLXIPL, APOB, TRANK1, MAN2C1, IGHG4, CIAO3, SLC27A5, CACFD1, MLYCD, NFATC1, IGKV1-9, SLIT3, PNPLA6,
FZR1, NOL4L, SNRPEP6, UPF1, CETP, MAT1A, HLA-H, LCK, CTD-2192J16.24, PARVG, IGHV1-3, DOCK6, IFT140, NAPSB, SPHK2, LDLRAD4, ELL, LCP2, PRR29, KLHL26, SYNE3, APOC3, MED24, CSF2RB, TBC1D10C
